# autophagosome organization (GO:1905037)

Organism: Caenorhabditis elegans
Source: WormEnrichr library GO Biological Process 2018
Set type: genes annotated to a Gene Ontology biological process

Genes (25):
atg-13, atg-16.1, atg-16.2, atg-18, atg-2, atg-3, atg-4.1, atg-5, atg-7, atg-9, bec-1, emc-6, epg-6, epg-7, epg-8, epg-9, lgg-1, lgg-2, lgg-3, rab-1, trpp-8, ubxn-2, unc-51, vps-34, Y105C5A.24
